GO term: spliceosomal tri-snRNP complex assembly
Species: Candida albicans SC5314
Database: Gene Ontology annotations
Description: The formation of a tri-snRNP complex containing U4 and U6 (or U4atac and U6atac) snRNAs and U5 snRNAs and associated proteins. This includes reannealing of U4 and U6 (or U4atac and U6atac) snRNAs released from previous rounds of splicing to reform the U4/U6 snRNP (or U4atac/U6atac snRNP) as well as the subsequent association of the U5 snRNP with the U4/U6 snRNP (or U4atac/U6atac snRNP) to form a tri-snRNP that is ready to reassemble into another spliceosome complex.
Identifier: GO:0000244
Synonyms: assembly of spliceosomal tri-snRNP; spliceosomal tri-snRNP assembly
Parent terms: is a spliceosomal snRNP assembly
Aspect: biological process
Evidence codes: IBA biological aspect of ancestor; IEA electronic annotation

Genes annotated directly (2):
- CAALFM_C206650CA (U4/U6-U5 snRNP complex subunit): acts upstream of or within, IEA
- CAALFM_C112670CA (U4/U6-U5 snRNP complex subunit): involved in, IBA
